DYRK1A-related intellectual disability syndrome due to 21q22.13q22.2 microdeletion
Homo sapiens, Orphanet rare diseases and associated genes

A rare, syndromic intellectual disability characterized by global developmental delay including severely delayed or absent speech, moderate to severe intellectual disability, behavioral issues, stereotypic behavior, febrile seizures and epilepsy, abnormal gait, vision defects, and characteristic facial features. Intrauterine growth restriction and feeding difficulties are frequently present.

Identifier: ORPHA:268261
Parent terms: is a Partial deletion of the long arm of chromosome 21 syndrome; is a DYRK1A-related intellectual disability syndrome

Associated genes (1):
- DYRK1A (dual specificity tyrosine phosphorylation regulated kinase 1A): role in the phenotype, PMID:21031080 PMID:25944381 PMID:26677511
